microRNA set: ZNF638
Species: Homo sapiens
Database: miEAA, NPInter mature

microRNAs (156):
hsa-miR-101-3p, hsa-miR-103a-2-5p, hsa-miR-106b-3p, hsa-miR-107, hsa-miR-10b-3p, hsa-miR-1200, hsa-miR-1207-3p, hsa-miR-1237-3p, hsa-miR-1243, hsa-miR-1246, hsa-miR-1257, hsa-miR-125a-3p, hsa-miR-125b-1-3p, hsa-miR-125b-2-3p, hsa-miR-127-3p, hsa-miR-1272, hsa-miR-1283, hsa-miR-1284, hsa-miR-129-2-3p, hsa-miR-1290, hsa-miR-1299, hsa-miR-130b-3p, hsa-miR-137-3p, hsa-miR-140-3p, hsa-miR-144-3p,
hsa-miR-146a-3p, hsa-miR-147a, hsa-miR-155-3p, hsa-miR-15a-3p, hsa-miR-15b-3p, hsa-miR-16-1-3p, hsa-miR-16-2-3p, hsa-miR-183-3p, hsa-miR-185-3p, hsa-miR-18b-3p, hsa-miR-191-3p, hsa-miR-195-3p, hsa-miR-199a-5p, hsa-miR-199b-5p, hsa-miR-19a-3p, hsa-miR-19b-1-5p, hsa-miR-19b-2-5p, hsa-miR-203a-3p, hsa-miR-205-3p, hsa-miR-20b-3p, hsa-miR-21-3p, hsa-miR-2113, hsa-miR-2115-3p, hsa-miR-214-3p, hsa-miR-222-3p,
hsa-miR-224-3p, hsa-miR-26b-3p, hsa-miR-298, hsa-miR-29a-3p, hsa-miR-302a-3p, hsa-miR-302b-3p, hsa-miR-302c-3p, hsa-miR-302d-3p, hsa-miR-302f, hsa-miR-3065-3p, hsa-miR-30a-3p, hsa-miR-30b-3p, hsa-miR-30c-1-3p, hsa-miR-30d-3p, hsa-miR-30e-3p, hsa-miR-3126-3p, hsa-miR-3129-5p, hsa-miR-3136-5p, hsa-miR-3140-3p, hsa-miR-3161, hsa-miR-3165, hsa-miR-3167, hsa-miR-3174, hsa-miR-3182, hsa-miR-3187-3p,
hsa-miR-330-3p, hsa-miR-338-3p, hsa-miR-33b-3p, hsa-miR-361-3p, hsa-miR-369-3p, hsa-miR-373-3p, hsa-miR-374a-3p, hsa-miR-378a-3p, hsa-miR-378b, hsa-miR-378c, hsa-miR-379-3p, hsa-miR-384, hsa-miR-410-3p, hsa-miR-411-3p, hsa-miR-422a, hsa-miR-424-3p, hsa-miR-425-5p, hsa-miR-4256, hsa-miR-4264, hsa-miR-4275, hsa-miR-4282, hsa-miR-4299, hsa-miR-4306, hsa-miR-431-3p, hsa-miR-4312,
hsa-miR-4317, hsa-miR-4319, hsa-miR-4320, hsa-miR-4329, hsa-miR-449c-3p, hsa-miR-4644, hsa-miR-466, hsa-miR-486-3p, hsa-miR-493-3p, hsa-miR-495-3p, hsa-miR-496, hsa-miR-497-3p, hsa-miR-501-3p, hsa-miR-504-5p, hsa-miR-505-3p, hsa-miR-513a-3p, hsa-miR-519a-3p, hsa-miR-519b-3p, hsa-miR-519c-3p, hsa-miR-520a-3p, hsa-miR-520b-3p, hsa-miR-520c-3p, hsa-miR-520d-3p, hsa-miR-520e-3p, hsa-miR-520f-3p,
hsa-miR-520g-3p, hsa-miR-520h, hsa-miR-522-3p, hsa-miR-524-3p, hsa-miR-543, hsa-miR-548c-3p, hsa-miR-548k, hsa-miR-548n, hsa-miR-548p, hsa-miR-548s, hsa-miR-551b-3p, hsa-miR-556-3p, hsa-miR-559, hsa-miR-5688, hsa-miR-570-3p, hsa-miR-576-3p, hsa-miR-582-3p, hsa-miR-588, hsa-miR-590-3p, hsa-miR-616-3p, hsa-miR-655-3p, hsa-miR-659-3p, hsa-miR-670-3p, hsa-miR-7-1-3p, hsa-miR-7-2-3p,
hsa-miR-708-3p, hsa-miR-711, hsa-miR-761, hsa-miR-876-3p, hsa-miR-921, hsa-miR-943
